microRNA set: OLFML1
Species: Homo sapiens
Database: miEAA, NPInter mature

microRNAs (13):
- hsa-miR-1228-3p
- hsa-miR-562
- hsa-miR-939-5p
- hsa-miR-500b-5p
- hsa-miR-2115-3p
- hsa-miR-545-3p
- hsa-miR-1275
- hsa-miR-299-3p
- hsa-miR-362-3p
- hsa-miR-361-3p
- hsa-miR-3150a-3p
- hsa-miR-3065-3p
- hsa-miR-665
